# short stature, hearing loss, retinitis pigmentosa, and distinctive facies

Organism: Homo sapiens
Source: Alliance of Genome Resources disease annotations
Evidence codes: IAGP association of genotype and phenotype; IEA electronic annotation

A syndrome that is characterized by short stature, brachydactyly, dysmorphic facial features, hearing loss, and visual impairment and that has material basis in homozygous or compound heterozygous mutation in the EXOSC2 gene on chromosome 9q34.

Associated genes (1):
- EXOSC2 (exosome component 2): implicated via orthology, IEA based on RRP4 (Sce), Rrp4 (Dme) | implicated, IAGP

Identifier: DOID:0081175
Synonyms: EXOSC2-related condition; RETINITIS PIGMENTOSA-HEARING LOSS-PREMATURE AGING-SHORT STATURE-FACIAL DYSMORPHISM SYNDROME; SHRF
Parent terms: is a autosomal recessive disease; is a retinitis pigmentosa; is a syndrome; is a Facies; is a Hearing Loss; is a Dwarfism
